3'-5' exonuclease activity
Macaca mulatta, Gene Ontology annotations

Catalysis of the hydrolysis of ester linkages within nucleic acids by removing nucleotide residues from the 3' end.

Identifier: GO:0008408
Synonyms: 3'-5'-exonuclease activity
Parent terms: is a exonuclease activity
Child terms with annotated genes: 3'-5'-RNA exonuclease activity (30); 3'-5'-DNA exonuclease activity (18)
Aspect: molecular function
Evidence codes: IBA biological aspect of ancestor; IEA electronic annotation

Genes annotated directly (2):
- TRIR (telomerase RNA component interacting RNase): enables, IBA; IEA
- RAD50 (RAD50 double strand break repair protein): contributes to, IEA

Genes annotated directly: enables, IEA (15):
APEX1, APLF, ERI1, EXD1, EXD2, EXD3, EXOSC10, LOC719262, MRE11, NME7, POLG, REXO2, REXO4, TREX1, WRN

Further genes annotated to more specific terms (35):
- A0A5F7ZTT7
- APEX2 (apurinic/apyrimidinic endodeoxyribonuclease 2)
- CNOT1 (CCR4-NOT transcription complex subunit 1)
- CNOT2 (CCR4-NOT transcription complex subunit 2)
- CNOT6 (CCR4-NOT transcription complex subunit 6)
- CNOT6L (CCR4-NOT transcription complex subunit 6 like)
- CNOT7 (CCR4-NOT transcription complex subunit 7)
- CNOT8 (CCR4-NOT transcription complex subunit 8)
- DIS3 (DIS3 homolog, exosome endoribonuclease and 3'-5' exoribonuclease)
- DIS3L (DIS3 like exosome 3'-5' exoribonuclease)
- DIS3L2 (DIS3 like 3'-5' exoribonuclease 2)
- ERI2 (ERI1 exoribonuclease family member 2)
- ERI3 (ERI1 exoribonuclease family member 3)
- HELZ2 (helicase with zinc finger 2)
- ISG20 (interferon stimulated exonuclease gene 20)
- ISG20L2 (interferon stimulated exonuclease gene 20 like 2)
- MEIOB (meiosis specific with OB-fold)
- MYG1 (MYG1 exonuclease)
- NME5 (NME/NM23 family member 5)
- NME8 (NME/NM23 family member 8)
- NOCT (nocturnin)
- PAN2 (poly(A) specific ribonuclease subunit PAN2)
- PAN3 (poly(A) specific ribonuclease subunit PAN3)
- PARN (poly(A)-specific ribonuclease)
- PDE12 (phosphodiesterase 12)
- PNLDC1 (PARN like ribonuclease domain containing exonuclease 1)
- PNPT1 (polyribonucleotide nucleotidyltransferase 1)
- POLE (DNA polymerase epsilon, catalytic subunit)
- POLRMT (RNA polymerase mitochondrial)
- RAD9A (RAD9 checkpoint clamp component A)
- SUPV3L1 (Suv3 like RNA helicase)
- TATDN1 (TatD DNase domain containing 1)
- TATDN3 (TatD DNase domain containing 3)
- TOE1 (target of EGR1, exonuclease)
- USB1 (U6 snRNA biogenesis phosphodiesterase 1)
